sensitive to ethanol during vegetative growth (part 1 of 3)
Schizosaccharomyces pombe, PomBase single-locus phenotype annotations

A phenotype observed in the vegetative growth phase of the life cycle in which cells show increased sensitivity to ethanol. Cells stop growing (and may die) at a concentration of ethanol that allows wild type cells to grow.

Identifier: FYPO:0000842
Synonyms: hypersensitive to ethanol during vegetative growth; sensitive to ethyl alcohol during vegetative growth
Parent terms: is a increased sensitivity to chemical during vegetative growth

Genes whose perturbation gives this phenotype (1177):
- mce1: mce1delta (deletion, cell growth assay) PMID:37787768
- sdg1: sdg1delta (deletion, cell growth assay) PMID:37787768
- sec6102: ssh1delta (deletion, cell growth assay) PMID:37787768
- SPOM_SPAC1782.02C: SPAC1782.02cdelta (deletion, cell growth assay) PMID:37787768
- alp14: alp14delta (deletion, cell growth assay) PMID:37787768
- trm734: trm734delta (deletion, cell growth assay) PMID:37787768
- ctr6: ctr6delta (deletion, cell growth assay) PMID:37787768
- paf1: paf1delta (deletion, cell growth assay) PMID:37787768
- alg5: alg5delta (deletion, cell growth assay) PMID:37787768
- jac1: jac1delta (deletion, cell growth assay) PMID:37787768
- SPOM_SPBC19C7.04C: gsr1delta (deletion, cell growth assay) PMID:37787768
- ada2: ada2delta (deletion, cell growth assay) PMID:37787768
- gcs1: gcs1delta (deletion, cell growth assay) PMID:37787768
- med6: med6delta (deletion, cell growth assay) PMID:37787768
- gor2 (glyoxylate reductase): gor2delta (deletion, cell growth assay) PMID:37787768
- bdf1: bdf1delta (deletion, cell growth assay) PMID:37787768
- oga1: oga1delta (deletion, cell growth assay) PMID:34984977; oga1delta (deletion, cell growth assay) PMID:37787768
- cbp8: cbp8delta (deletion, cell growth assay) PMID:37787768
- cyb502: cyb502delta (deletion, cell growth assay) PMID:37787768
- wis2: wis2delta (deletion, cell growth assay) PMID:37787768
- med1: med1delta (deletion, cell growth assay) PMID:37787768
- mti2 (translation initiation factor IF-2Mt): mti2delta (deletion, cell growth assay) PMID:37787768
- SPOM_SPAC607.02C: SPAC607.02cdelta (deletion, cell growth assay) PMID:37787768
- pof4 (putative elongin-A Pof4): pof4delta (deletion, cell growth assay) PMID:37787768
- emp70: emp70delta (deletion, cell growth assay) PMID:37787768
- adn3 (transcription factor Adn3): adn3delta (deletion, cell growth assay) PMID:37787768
- nem2: nem2delta (deletion, cell growth assay) PMID:37787768
- spo13 (protein Spo13): spo13delta (deletion, cell growth assay) PMID:37787768
- SPOM_SPBC17A3.06: SPBC17A3.06delta (deletion, cell growth assay) PMID:37787768
- leu5: leu5delta (deletion, cell growth assay) PMID:37787768
- rpl2301: rpl2301delta (deletion, cell growth assay) PMID:37787768
- tho5: tho5delta (deletion, cell growth assay) PMID:37787768
- pek1: pek1delta (deletion, cell viability assay) PMID:34984977; pek1delta (deletion, cell growth assay) PMID:37787768
- erp5: erp5delta (deletion, cell growth assay) PMID:37787768
- imp2: imp2delta (deletion, cell growth assay) PMID:37787768
- pdc2: pdc2delta (deletion, cell growth assay) PMID:37787768
- eca39: eca39delta (deletion, cell growth assay) PMID:37787768
- mmp1: mmp1delta (deletion, cell growth assay) PMID:37787768
- sre2 (membrane-tethered transcription factor): sre2delta (deletion, cell growth assay) PMID:37787768
- fus1: fus1delta (deletion, cell growth assay) PMID:37787768
- gma12: gma12delta (deletion, cell growth assay) PMID:37787768
- nat2: nat2delta (deletion, cell growth assay) PMID:37787768
- lsm1: lsm1delta (deletion, cell growth assay) PMID:37787768
- ura1: ura1delta (deletion, cell growth assay) PMID:37787768
- srp1: srp1delta (deletion, cell growth assay) PMID:37787768
- zng1: zng1delta (deletion, cell growth assay) PMID:37787768
- cox17: cox17delta (deletion, cell growth assay) PMID:37787768
- mhf1: mhf1delta (deletion, cell growth assay) PMID:37787768
- for3: for3delta (deletion, cell growth assay) PMID:37787768
- spn4: spn4delta (deletion, cell growth assay) PMID:37787768
- wpl1 (WAPL family protein): wpl1delta (deletion, cell growth assay) PMID:37787768
- rpl1801: rpl1801delta (deletion, cell growth assay) PMID:37787768
- tip41: tip41delta (deletion, cell growth assay) PMID:37787768
- abo1: abo1delta (deletion, cell growth assay) PMID:37787768
- ade7: ade7delta (deletion, cell growth assay) PMID:37787768
- sal3: sal3delta (deletion, cell growth assay) PMID:37787768
- SPOM_SPAC977.15: SPAC977.15delta (deletion, cell growth assay) PMID:37787768
- lip2: lip2delta (deletion, cell growth assay) PMID:37787768
- SPOM_SPCC1259.16: SPCC1259.16delta (deletion, cell growth assay) PMID:37787768
- arp6: arp6delta (deletion, cell growth assay) PMID:37787768
- rhn1: rhn1delta (deletion, cell growth assay) PMID:37787768
- spn5: spn5delta (deletion, cell growth assay) PMID:37787768
- win1: win1delta (deletion, cell growth assay) PMID:37787768
- pom152: pom152delta (deletion, cell growth assay) PMID:37787768
- ade4: ade4delta (deletion, cell growth assay) PMID:37787768
- par1 (serine/threonine protein phosphatase PP2A regulatory subunit B-56 Par1): par1delta (deletion, cell growth assay) PMID:34984977
- agl1: agl1delta (deletion, cell growth assay) PMID:37787768
- leo1: leo1delta (deletion, cell growth assay) PMID:37787768
- ect1: ect1delta (deletion, cell growth assay) PMID:37787768
- rps1102: rps1102delta (deletion, cell growth assay) PMID:37787768
- efr3: efr3delta (deletion, cell growth assay) PMID:37787768
- SPOM_SPBC713.09: SPBC713.09delta (deletion, cell growth assay) PMID:37787768
- SPOM_SPAC227.17C (uncharacterized protein): rea1delta (deletion, cell growth assay) PMID:34984977; rea1delta (deletion, cell growth assay) PMID:37787768
- sfh1: sfh1-7 (amino_acid_mutation, Not assayed or wild type, cell growth assay) PMID:30155942; sfh1-13 (amino_acid_mutation, Not assayed or wild type, cell growth assay) PMID:30155942; sfh1-12 (amino_acid_mutation, Not assayed or wild type, cell growth assay) PMID:30155942
- nur1: nur1delta (deletion, cell growth assay) PMID:37787768
- pet801: pet801delta (deletion, cell growth assay) PMID:37787768
- cid14: cid14delta (deletion, cell growth assay) PMID:37787768
- vps35: vps35delta (deletion, cell growth assay) PMID:37787768
- meu22: meu22delta (deletion, cell growth assay) PMID:37787768
- rpl501: rpl501delta (deletion, cell growth assay) PMID:37787768
- SPOM_SPBPB21E7.05: SPBPB21E7.05delta (deletion, cell growth assay) PMID:37787768
- SPOM_SPBP23A10.17: SPBP23A10.17delta (deletion, cell growth assay) PMID:37787768
- itt1: itt1delta (deletion, cell growth assay) PMID:37787768
- ash2: ash2delta (deletion, cell growth assay) PMID:37787768
- arg6: arg6delta (deletion, cell growth assay) PMID:37787768
- tdp1: tdp1delta (deletion, cell growth assay) PMID:37787768
- cwf14: cwf14delta (deletion, cell growth assay) PMID:37787768; cwf14-1 (disruption, Not assayed or wild type, cell growth assay) PMID:41227381
- rad57 (DNA recombination mediator, RecA family ATPase Rad57/Rhp57): rad57delta (deletion, cell growth assay) PMID:37787768
- pex12: pex12delta (deletion, cell growth assay) PMID:37787768
- ubp14: ubp14delta (deletion, cell growth assay) PMID:37787768
- pyp1: pyp1delta (deletion, cell growth assay) PMID:34984977; pyp1delta (deletion, cell growth assay) PMID:37787768
- agn1 (cell wall glucan endo-1,3-alpha-glucosidase Agn1): agn1delta (deletion, cell growth assay) PMID:37787768
- SPOM_SPCC306.11 (uncharacterized protein): SPCC306.11delta (deletion, cell growth assay) PMID:37787768
- lsb4: lsb4delta (deletion, cell growth assay) PMID:37787768
- gpd1: gpd1delta (deletion, cell growth assay) PMID:34984977; gpd1delta (deletion, cell growth assay) PMID:37787768
- nvj2: nvj2delta (deletion, cell growth assay) PMID:37787768
- sde2: sde2delta (deletion, cell growth assay) PMID:37787768
- nse5: nse5delta (deletion, cell growth assay) PMID:37787768
- cti6: cti6delta (deletion, cell growth assay) PMID:37787768
- bot1: bot1delta (deletion, cell growth assay) PMID:37787768
- ubc6 (ubiquitin conjugating enzyme Ubc6): ubc6delta (deletion, cell growth assay) PMID:37787768
- coq4: coq4delta (deletion, cell growth assay) PMID:37787768
- rad52: rad52delta (deletion, cell growth assay) PMID:37787768
- ddb1: ddb1delta (deletion, cell growth assay) PMID:37787768
- ppk14: ppk14delta (deletion, cell growth assay) PMID:37787768
- rps2201: rps2201delta (deletion, cell growth assay) PMID:37787768
- aim21: aim21delta (deletion, cell growth assay) PMID:37787768
- SPOM_SPBPB7E8.01: SPBPB7E8.01delta (deletion, cell growth assay) PMID:37787768
- png1 (chromatin modification-related protein): png1delta (deletion, cell growth assay) PMID:37787768
- erv29: erv29delta (deletion, cell growth assay) PMID:37787768
- rnh1: rnh1delta (deletion, cell growth assay) PMID:37787768
- SPOM_SPBC557.02C: SPBC557.02cdelta (deletion, cell growth assay) PMID:37787768
- srp14: srp14delta (deletion, cell growth assay) PMID:37787768
- SPOM_SPAPB8E5.08: SPAPB8E5.08delta (deletion, cell growth assay) PMID:37787768
- atp1: atp1delta (deletion, cell growth assay) PMID:37787768
- acp2: acp2delta (deletion, cell growth assay) PMID:37787768
- dot2: dot2delta (deletion, cell growth assay) PMID:37787768
- rbm8: rbm8delta (deletion, cell growth assay) PMID:37787768
- rpl15: rpl15delta (deletion, cell growth assay) PMID:37787768
- cho1: cho1delta (deletion, cell growth assay) PMID:37787768
- pli1: pli1delta (deletion, cell growth assay) PMID:37787768
- rog1: rog1delta (deletion, cell growth assay) PMID:37787768
- pit1: pit1delta (deletion, cell growth assay) PMID:37787768
- knh4: knh4delta (deletion, cell growth assay) PMID:37787768
- ade3: ade3delta (deletion, cell growth assay) PMID:37787768
- cys11: cys11delta (deletion, cell growth assay) PMID:37787768
- cbf11: cbf11delta (deletion, cell growth assay) PMID:37787768
- cox9: cox9delta (deletion, cell growth assay) PMID:37787768
- sur2: sur2delta (deletion, cell growth assay) PMID:37787768
- elp6 (elongator complex subunit Elp6): elp6delta (deletion, cell growth assay) PMID:34984977
- rps1702: rps1702delta (deletion, cell growth assay) PMID:37787768
- sec28: sec28delta (deletion, cell growth assay) PMID:37787768
- msh2: msh2delta (deletion, cell growth assay) PMID:37787768
- wis1: wis1delta (deletion, cell growth assay) PMID:34984977; wis1delta (deletion, cell growth assay) PMID:37787768
- SPOM_SPAP8A3.07C: aro3delta (deletion, cell growth assay) PMID:37787768
- pfd6: pfd6delta (deletion, cell growth assay) PMID:37787768
- mad1: mad1delta (deletion, cell growth assay) PMID:37787768
- arp5: arp5delta (deletion, cell growth assay) PMID:37787768
- dcn1: dcn1delta (deletion, cell growth assay) PMID:37787768
- leu2: leu2delta (deletion, cell growth assay) PMID:37787768
- rpl3202: rpl3202delta (deletion, cell growth assay) PMID:37787768
- snz1: snz1delta (deletion, cell growth assay) PMID:37787768
- tas3: tas3delta (deletion, cell growth assay) PMID:37787768
- git1: git1delta (deletion, cell growth assay) PMID:37787768
- SPOM_SPBC14C8.15: SPBC14C8.15delta (deletion, cell growth assay) PMID:37787768
- his5: his5delta (deletion, cell growth assay) PMID:37787768
- rpt2: mts2-1 (unknown, cell growth assay) PMID:21324894
- svf1: svf1delta (deletion, cell growth assay) PMID:37787768
- did4 (ESCRT-III subunit protein DID4): did4delta (deletion, cell growth assay) PMID:37787768
- dad1: dad1delta (deletion, cell growth assay) PMID:37787768
- tef103: tef103delta (deletion, cell growth assay) PMID:37787768
- rpl2001: rpl2001delta (deletion, cell growth assay) PMID:37787768
- ubi3: ubi3delta (deletion, cell growth assay) PMID:37787768
- yta12: yta12delta (deletion, cell growth assay) PMID:37787768
- SPOM_SPAC9G1.07: SPAC9G1.07delta (deletion, cell growth assay) PMID:37787768
- aps2: aps2delta (deletion, cell growth assay) PMID:37787768
- cox4: cox4delta (deletion, cell growth assay) PMID:37787768
- sec65: sec65delta (deletion, cell growth assay) PMID:37787768
- csc4: csc4delta (deletion, cell growth assay) PMID:37787768
- rps1402: rps1402delta (deletion, cell growth assay) PMID:37787768
- mic19: mic19delta (deletion, cell growth assay) PMID:37787768
- atp3: atp3delta (deletion, cell growth assay) PMID:37787768
- cpc2: cpc2delta (deletion, cell growth assay) PMID:37787768
- SPOM_SPAC7D4.13C: SPAC7D4.13cdelta (deletion, cell growth assay) PMID:37787768
- pex1: pex1delta (deletion, cell growth assay) PMID:37787768
- rad3: rad3delta (deletion, cell growth assay) PMID:37787768
- abp2 (ARS-binding protein Abp2): abp2delta (deletion, cell viability assay) PMID:34984977
- rps1501: rps1501delta (deletion, cell growth assay) PMID:37787768
- pmr1: pmr1delta (deletion, cell growth assay) PMID:37787768
- coq12: coq12delta (deletion, cell growth assay) PMID:37787768
- spn1: spn1delta (deletion, cell growth assay) PMID:37787768
- idp1: idp1delta (deletion, cell growth assay) PMID:37787768
- rpa34: rpa34delta (deletion, cell growth assay) PMID:37787768
- vtc4: vtc4delta (deletion, cell growth assay) PMID:37787768
- csk1: csk1delta (deletion, cell growth assay) PMID:37787768
- ubi4: ubi4delta (deletion, cell growth assay) PMID:37787768
- ifh1: crf1delta (deletion, cell growth assay) PMID:37787768
- sls1: sls1delta (deletion, cell growth assay) PMID:37787768
- aip1 (actin cortical patch component Aip1): aip1delta (deletion, cell growth assay) PMID:37787768
- trk2: trk2delta (deletion, cell growth assay) PMID:37787768
- prf1: prf1delta (deletion, cell growth assay) PMID:37787768
- gon7: gon7delta (deletion, cell growth assay) PMID:37787768
- she9: she9delta (deletion, cell growth assay) PMID:37787768
- gid2 (ubiquitin-protein ligase E3): gid2delta (deletion, cell growth assay) PMID:37787768
- yar1: yar1delta (deletion, cell growth assay) PMID:37787768
- hst4: hst4delta (deletion, cell growth assay) PMID:37787768
- trx2: trx2delta (deletion, cell growth assay) PMID:37787768
- erv41: erv41delta (deletion, cell growth assay) PMID:37787768
- cwf12: cwf12delta (deletion, cell growth assay) PMID:37787768
- trk1: trk1delta (deletion, cell growth assay) PMID:37787768
- rbm10 (RNA-binding protein): rbm10delta (deletion, cell growth assay) PMID:37787768
- sdo1: sdo1delta (deletion, cell growth assay) PMID:37787768
- mpa1: mpa1delta (deletion, cell growth assay) PMID:37787768
- aim22: aim22delta (deletion, cell growth assay) PMID:37787768
- prt1: prt1delta (deletion, cell growth assay) PMID:37787768
- pex8: pex8delta (deletion, cell growth assay) PMID:37787768
- vas2: vas2delta (deletion, cell growth assay) PMID:37787768
- rtt109: rtt109delta (deletion, cell growth assay) PMID:37787768
- gpt1: gpt1delta (deletion, cell growth assay) PMID:37787768
- srp40 (nucleocytoplasmic transport chaperone Srp40): srp40delta (deletion, cell growth assay) PMID:37787768
- fta6: fta6delta (deletion, cell growth assay) PMID:37787768
- cdc1: cdc1-7 (unknown, Not assayed or wild type, cell growth assay) PMID:7845361
- coa2 (cytochrome C oxidase assembly factor Coa2): coa2delta (deletion, cell growth assay) PMID:37787768
- deg1: deg1delta (deletion, cell growth assay) PMID:37787768
- lat1: lat1delta (deletion, cell growth assay) PMID:37787768
- lub1: lub1delta (deletion, cell growth assay) PMID:37787768
- cgi121: cgi121delta (deletion, cell growth assay) PMID:37787768
- cyp9: cyp9delta (deletion, cell growth assay) PMID:37787768
- arb1: arb1delta (deletion, cell growth assay) PMID:37787768
- les1: les1delta (deletion, cell growth assay) PMID:37787768
- uba42: uba42delta (deletion, cell growth assay) PMID:37787768
- mug113: mug113delta (deletion, cell growth assay) PMID:37787768
- ppn1: ppn1delta (deletion, cell growth assay) PMID:37787768
- cms1: cms1delta (deletion, cell growth assay) PMID:37787768
- pxr1: pxr1delta (deletion, cell growth assay) PMID:37787768
- atp11: atp11delta (deletion, cell growth assay) PMID:37787768
- rps2601: rps2601delta (deletion, cell growth assay) PMID:37787768
- tpp1: tpp1delta (deletion, cell growth assay) PMID:34984977; tpp1delta (deletion, cell viability assay) PMID:34984977; tpp1delta (deletion, cell growth assay) PMID:37787768
- nem1: nem1delta (deletion, cell growth assay) PMID:37787768
- naa30: naa30delta (deletion, cell growth assay) PMID:37787768
- rec14: rec14delta (deletion, cell growth assay) PMID:37787768
- rhp14 (DNA repair protein): rhp14delta (deletion, cell growth assay) PMID:37787768
- tsc2: tsc2delta (deletion, cell growth assay) PMID:37787768
- rps3002 (40S ribosomal protein eS30): rps3002delta (deletion, cell growth assay) PMID:37787768
- rik1: rik1delta (deletion, cell growth assay) PMID:37787768
- dhm1: dhm1delta (deletion, cell growth assay) PMID:37787768
- cox16: cox16delta (deletion, cell growth assay) PMID:37787768
- rpl2801: rpl2801delta (deletion, cell growth assay) PMID:37787768
- spf1: spf1delta (deletion, cell growth assay) PMID:37787768
- rps001 (40S ribosomal protein uS2): rps001delta (deletion, cell growth assay) PMID:37787768
- rps1902: rps1902delta (deletion, cell growth assay) PMID:37787768
- pex13: pex13delta (deletion, cell growth assay) PMID:37787768
- gto1: gto1delta (deletion, cell growth assay) PMID:37787768
- tma23: tma23delta (deletion, cell growth assay) PMID:37787768
- mlo1: mlo1delta (deletion, cell growth assay) PMID:37787768
- mga2: mga2delta (deletion, cell growth assay) PMID:37787768
- pre6: pre6delta (deletion, cell growth assay) PMID:37787768
- oca8: oca8delta (deletion, cell growth assay) PMID:37787768
- SPOM_SPCC24B10.18: SPCC24B10.18delta (deletion, cell growth assay) PMID:37787768
- snt2: snt2delta (deletion, cell growth assay) PMID:37787768
- eaf6: eaf6delta (deletion, cell growth assay) PMID:37787768
- bcs1: bcs1delta (deletion, cell growth assay) PMID:37787768
- arf6 (ADP-ribosylation factor-like protein Arf6): arf6delta (deletion, cell growth assay) PMID:37787768
- cfr1: cfr1delta (deletion, cell growth assay) PMID:37787768
- mms2: mms2delta (deletion, cell growth assay) PMID:37787768
- ppr4: ppr4delta (deletion, cell viability assay) PMID:34984977
- rqt2: rqt2delta (deletion, cell growth assay) PMID:37787768
- lys12: lys12delta (deletion, cell growth assay) PMID:37787768
- ubi2: ubi2delta (deletion, cell growth assay) PMID:37787768
- csx1: csx1delta (deletion, cell growth assay) PMID:37787768
- pan3: pan3delta (deletion, cell growth assay) PMID:37787768
- nif1 (SEL1/TPR repeat protein, protein kinase inhibitor Nif1): nif1delta (deletion, cell growth assay) PMID:37787768
- lsc1: lsc1delta (deletion, cell growth assay) PMID:37787768
- SPOM_SPBC23G7.13C: SPBC23G7.13cdelta (deletion, cell growth assay) PMID:37787768
- rad50: rad50delta (deletion, cell growth assay) PMID:37787768
- vps4: vps4delta (deletion, cell growth assay) PMID:37787768
- mug178: mug178delta (deletion, cell growth assay) PMID:37787768
- pcc1: pcc1delta (deletion, cell growth assay) PMID:37787768
- dbr1: dbr1delta (deletion, cell growth assay) PMID:37787768
- mkt1: mkt1delta (deletion, cell growth assay) PMID:37787768
- prz1: prz1delta (deletion, cell growth assay) PMID:37787768
- svp26: svp26delta (deletion, cell growth assay) PMID:37787768
- gtr1: gtr1delta (deletion, cell growth assay) PMID:37787768
- gid1: gid1delta (deletion, cell growth assay) PMID:37787768
- bqt4: bqt4delta (deletion, cell growth assay) PMID:37787768
- nbr1: nbr1delta (deletion, cell growth assay) PMID:37787768
- fim1: fim1delta (deletion, cell growth assay) PMID:37787768
- vps66: vps66delta (deletion, cell growth assay) PMID:37787768
- cit1: cit1delta (deletion, cell growth assay) PMID:37787768
- SPOM_SPAC1B3.20: SPAC1B3.20delta (deletion, cell growth assay) PMID:37787768
- SPOM_SPAC977.14C (aldo-keto reductase family protein): SPAC977.14cdelta (deletion, cell growth assay) PMID:37787768
- sck2: sck2delta (deletion, cell growth assay) PMID:34984977; sck2delta (deletion, cell growth assay) PMID:37787768
- cbp3: cbp3delta (deletion, cell growth assay) PMID:37787768
- stc1: stc1delta (deletion, cell growth assay) PMID:37787768
- pdh1: pdh1delta (deletion, cell growth assay) PMID:37787768
- rpl1002: rpl1002delta (deletion, cell growth assay) PMID:37787768
- rpl1902: rpl1902delta (deletion, cell growth assay) PMID:37787768
- ist1: ist1delta (deletion, cell growth assay) PMID:37787768
- vac7: vac7delta (deletion, cell growth assay) PMID:37787768
- ppr10: ppr10delta (deletion, cell growth assay) PMID:37787768
- hob3: hob3delta (deletion, cell growth assay) PMID:37787768
- ubc12 (NEDD8-conjugating enzyme Ubc12): ubc12delta (deletion, cell growth assay) PMID:37787768
- SPOM_SPBC21C3.14C: SPBC21C3.14cdelta (deletion, cell viability assay) PMID:34984977
- bdc1: bdc1delta (deletion, cell growth assay) PMID:37787768
- nop12: nop12delta (deletion, cell growth assay) PMID:37787768
- eta2: eta2delta1759-2859 (partial_nucleotide_deletion, cell viability assay) PMID:34984977
- rcf2: rcf2delta (deletion, cell growth assay) PMID:37787768
- utp16: utp16delta (deletion, cell growth assay) PMID:37787768
- rav1: rav1delta (deletion, cell growth assay) PMID:37787768
- rps1201: rps1201delta (deletion, cell growth assay) PMID:37787768
- rsv2: rsv2delta (deletion, cell growth assay) PMID:37787768
- chr4: chr4delta (deletion, cell growth assay) PMID:37787768
- acb1: acb1delta (deletion, cell growth assay) PMID:37787768
- sdc1: sdc1delta (deletion, cell growth assay) PMID:37787768
- flx1: flx1delta (deletion, cell growth assay) PMID:37787768
- ubx4: ubx4delta (deletion, cell growth assay) PMID:37787768
- erv46: erv46delta (deletion, cell growth assay) PMID:37787768
- duf89: duf89delta (deletion, cell growth assay) PMID:37787768
- hht1: hht1delta (deletion, cell viability assay) PMID:34984977
- pdi3: pdi3delta (deletion, cell growth assay) PMID:37787768
- rpl3801: rpl3801delta (deletion, cell growth assay) PMID:37787768
- mrh5: mrh5delta (deletion, cell growth assay) PMID:37787768
- SPOM_SPCC1494.08C: SPCC1494.08cdelta (deletion, cell growth assay) PMID:34984977; SPCC1494.08cdelta (deletion, cell growth assay) PMID:37787768
- gem1: gem1delta (deletion, cell growth assay) PMID:37787768
- rap1: rap1delta (deletion, cell growth assay) PMID:37787768
- SPOM_SPBC1105.01: SPBC1105.01delta (deletion, cell growth assay) PMID:37787768
- naa35: naa35delta (deletion, cell growth assay) PMID:37787768
- rpl2102: rpl2102delta (deletion, cell growth assay) PMID:37787768
- rpl3703: rpl3703delta (deletion, cell growth assay) PMID:37787768
- ptf1: ptf1delta (deletion, cell growth assay) PMID:37787768
- hus5: hus5delta (deletion, cell growth assay) PMID:37787768
- fkh2 (DNA-binding forkhead transcription factor Fkh2): fkh2delta (deletion, cell growth assay) PMID:37787768
- gst2: gst2delta (deletion, cell growth assay) PMID:37787768
- tea1: tea1delta (deletion, cell growth assay) PMID:37787768
- cap1: cap1delta (deletion, cell growth assay) PMID:37787768
- knh2: knh2delta (deletion, cell growth assay) PMID:37787768
- nas6: nas6delta (deletion, cell growth assay) PMID:37787768
- fsf1: fsf1delta (deletion, cell growth assay) PMID:37787768
- ppk26: pan302delta (deletion, cell growth assay) PMID:37787768
- dep1: dep1delta (deletion, cell growth assay) PMID:37787768
- lcf2: lcf2delta (deletion, cell growth assay) PMID:37787768
- lys2: lys2delta (deletion, cell growth assay) PMID:37787768
- wsp1: wsp1delta (deletion, cell growth assay) PMID:37787768
- atg6: atg6delta (deletion, cell growth assay) PMID:37787768
- SPOM_SPCC794.15: SPCC794.15delta (deletion, cell growth assay) PMID:37787768
- apl3: apl3delta (deletion, cell growth assay) PMID:37787768
- tsr401: tsr401delta (deletion, cell growth assay) PMID:37787768
- sep1: sep1delta (deletion, cell growth assay) PMID:37787768
- imt3: imt3delta (deletion, cell growth assay) PMID:37787768
- mss116: mss116delta (deletion, cell growth assay) PMID:37787768
- SPOM_SPBC12D12.05C (calcium-binding subfamily carrier protein): SPBC12D12.05cdelta (deletion, cell growth assay) PMID:37787768
- ppr2: ppr2delta (deletion, cell growth assay) PMID:37787768
- ura2: ura2delta (deletion, cell growth assay) PMID:37787768
- tma22: tma22delta (deletion, cell growth assay) PMID:37787768
- hpz2 (zf PARP type zinc finger protein Hpz2): hpz2delta (deletion, cell growth assay) PMID:37787768
- dbp7: dbp7delta (deletion, cell growth assay) PMID:37787768
- SPOM_SPBC1921.04C: SPBC1921.04cdelta (deletion, cell growth assay) PMID:37787768
- pnk1: pnk1delta (deletion, cell growth assay) PMID:37787768
- pep3: pep3delta (deletion, cell growth assay) PMID:37787768
- hrp1: hrp1delta (deletion, cell growth assay) PMID:37787768
- exg1 (cell wall glucan 1,6-beta-glucosidase Exg1): exg1delta (deletion, cell growth assay) PMID:37787768
- mak3: mak3delta (deletion, cell growth assay) PMID:37787768
- qcr8: qcr8delta (deletion, cell growth assay) PMID:37787768
- rps002: rps002delta (deletion, cell growth assay) PMID:37787768
- SPOM_SPAPB1A10.08: SPAPB1A10.08delta (deletion, cell growth assay) PMID:37787768
- SPOM_SPAC1805.14: SPAC1805.14delta (deletion, cell growth assay) PMID:37787768
- dpe1: dpe1delta (deletion, cell viability assay) PMID:34984977
- cyr1 (adenylate cyclase): cyr1delta (deletion, cell growth assay) PMID:37787768
- gid8: gid8delta (deletion, cell growth assay) PMID:37787768
- rpp202: rpp202delta (deletion, cell growth assay) PMID:37787768
- lys4: lys4delta (deletion, cell growth assay) PMID:37787768
- rpl2802: rpl2802delta (deletion, cell growth assay) PMID:37787768
- dsc1: dsc1delta (deletion, cell growth assay) PMID:37787768
- iec1 (Ino80 complex subunit Iec1): iec1delta (deletion, cell growth assay) PMID:37787768
- mtg1: mtg1delta (deletion, cell growth assay) PMID:37787768
- mug24: mug24delta (deletion, cell growth assay) PMID:37787768
- ade5: ade5delta (deletion, cell growth assay) PMID:37787768
- ofd2 (2-oxoglutarate-Fe(2+) oxygenase superfamily protein Ofd2): ofd2delta (deletion, cell growth assay) PMID:37787768
- pfa5: pfa5delta (deletion, cell growth assay) PMID:37787768
- rho2: rho2delta (deletion, cell viability assay) PMID:34984977
- atp12: atp12delta (deletion, cell growth assay) PMID:37787768
- ctt1: ctt1delta (deletion, cell growth assay) PMID:37787768
- adh1: adh1delta (deletion, cell growth assay) PMID:37787768
- SPOM_SPCC126.08C: SPCC126.08cdelta (deletion, cell growth assay) PMID:37787768
- gap1: gap1delta (deletion, cell growth assay) PMID:37787768
- rps101 (40S ribosomal protein eS1): rps101delta (deletion, cell growth assay) PMID:37787768
- SPOM_SPAC1296.01C: SPAC1296.01cdelta (deletion, cell growth assay) PMID:37787768
- atp4: atp4delta (deletion, cell growth assay) PMID:37787768
- adh4: adh4delta (deletion, cell growth assay) PMID:37787768
- SPOM_SPAC9.02C: SPAC9.02cdelta (deletion, cell growth assay) PMID:37787768
- gas4: gas4delta (deletion, cell growth assay) PMID:37787768
- otu2: otu2delta (deletion, cell growth assay) PMID:37787768
- dcc1: dcc1delta (deletion, cell growth assay) PMID:37787768
- ogm1: ogm1delta (deletion, cell growth assay) PMID:37787768
- SPOM_SPBC4B4.12C: SPBC4B4.12cdelta (deletion, cell growth assay) PMID:37787768
- ade10: ade10delta (deletion, cell growth assay) PMID:37787768
- rpm2: rpm2delta (deletion, cell growth assay) PMID:37787768
- hal3: hal3delta (deletion, cell growth assay) PMID:37787768
- dph2: dph2delta (deletion, cell growth assay) PMID:37787768
- SPOM_SPAC3H8.08C (transcription factor): SPAC3H8.08cdelta (deletion, cell growth assay) PMID:37787768
- vps71: vps71delta (deletion, cell growth assay) PMID:37787768
- cwf29: cwf29delta (deletion, cell growth assay) PMID:37787768
- aps1: aps1delta (deletion, cell growth assay) PMID:37787768
- clr5: clr5delta (deletion, cell growth assay) PMID:37787768
- apl1: apl1delta (deletion, cell growth assay) PMID:37787768
- SPOM_SPCC320.03: rgt1delta (deletion, cell viability assay) PMID:34984977; rgt1delta (deletion, cell growth assay) PMID:37787768
- pvg5: pvg5delta (deletion, cell growth assay) PMID:37787768
- dpb4: dpb4delta (deletion, cell growth assay) PMID:37787768
- pex19: pex19delta (deletion, cell growth assay) PMID:37787768
- ngg1: ngg1delta (deletion, cell growth assay) PMID:37787768
- put2: put2delta (deletion, cell growth assay) PMID:37787768
- rps602: rps602delta (deletion, cell growth assay) PMID:37787768
